GO term: 1-acylglycerophosphocholine O-acyltransferase activity
Species: Drosophila melanogaster
Database: Gene Ontology annotations
Description: Catalysis of the reaction: 1-acyl-sn-glycero-3-phosphocholine + acyl-CoA = phosphatidylcholine + CoA.
Identifier: GO:0047184
Parent terms: is a acyltransferase activity, transferring groups other than amino-acyl groups
Aspect: molecular function
Evidence codes: IBA biological aspect of ancestor; IEA electronic annotation; ISS sequence or structural similarity

Genes annotated directly (5):
- Taz (Tafazzin): enables, IBA
- oys (oysgedart): enables, IEA
- frj (farjavit): enables, IEA
- LPCAT (Lysophosphatidylcholine acyltransferase): enables, IEA; ISS
- nes (nessy): enables, IEA; IBA
